# abnormal dorsal interneuron LA morphology

Organism: Mus musculus
Source: Mouse Genome Informatics, Mammalian Phenotype annotations of single-gene genotypes

any structural anomaly of the late-born dorsal interneurons that are roof-plate independent, and are dependent on expression of Ptf1a

Genes whose perturbation gives this phenotype (1):
- Ascl1 (achaete-scute family bHLH transcription factor 1): Ascl1<tm1(Neurog2)Fgu>/Ascl1<tm1(Neurog2)Fgu> PMID:16690754

Identifier: MP:0021099
Synonyms: abnormal dILA morphology
Parent terms: is a abnormal late-born dorsal interneuron morphology
